GO term: carbohydrate derivative catabolic process
Species: Caenorhabditis elegans
Database: Gene Ontology annotations
Description: The chemical reactions and pathways resulting in the breakdown of carbohydrate derivative.
Identifier: GO:1901136
Synonyms: carbohydrate derivative breakdown; carbohydrate derivative catabolism; carbohydrate derivative degradation
Parent terms: is a catabolic process; is a carbohydrate derivative metabolic process
Child terms with annotated genes: aminoglycan catabolic process (20); glycoprotein catabolic process (20); ribonucleotide catabolic process (27); glycolipid catabolic process (8); glycerol-3-phosphate catabolic process (2); amino sugar catabolic process (12); deoxyribose phosphate catabolic process (4); glycosyl compound catabolic process (12)
Aspect: biological process
Evidence codes: IDA direct assay

Genes annotated directly (1):
- gob-1 (Trehalose-phosphatase): involved in, IDA PMID:24992307

Further genes annotated to more specific terms (93):
gba-1 aldo-1 pgk-1 cdd-2 png-1 Y47H9A.1 pyk-1 txt-11 lys-2 gana-1 hint-1 gba-3 T20D4.3 C17B7.5 lys-6 gba-2 cht-5 pnp-1 lys-4 aldo-2 C50D2.7 lmd-4 upp-1 gpdh-1 C33G3.4
cht-3 mig-23 pde-2 F59B2.3 pfk-1.1 cht-4 lys-1 pfk-1.2 enol-1 C04E12.5 hxk-2 nth-1 adal-1 gpi-1 Y50D4B.4 gda-1 gpd-2 W03G11.3 cht-2 pyk-2 hpo-13 hap-1 cdd-1 gpd-4 W04G5.5
sahd-1 cht-1 chhy-1 F35F10.1 lys-10 tpi-1 uda-1 gpd-3 C29E4.10 gpd-1 W04G5.4 T26F2.1 R10D12.15 pde-4 C04E12.4 gba-4 gda-2 cht-6 lys-7 gpdh-2 mlt-8 W04G5.9 ipgm-1 R08F11.1 F10C2.5
lys-5 hxk-1 ntp-1 lys-8 C17D12.3 F09E5.3 apy-1 C14B1.3 sul-1 Y43F8C.13 W09G12.8 ntfc-1 lmd-5 lys-3 ZC506.1 T03F6.3 adah-1 hxk-3
